# dilated cardiomyopathy 1BB

Organism: Homo sapiens
Source: Rat Genome Database disease ontology annotations
Evidence codes: EXP inferred from experiment; IAGP association of genotype and phenotype

A dilated cardiomyopathy that has material basis in mutation the DSG2 gene on chromosome 18q12.1.

Genes annotated directly (2):
- DSG2 (desmoglein 2): EXP from CTD; IAGP from OMIM; IAGP from ClinVar PMID:16199547; 11 more
- LDB3 (LIM domain binding 3): IAGP from ClinVar PMID:19377068; IAGP from ClinVar PMID:23396983

Identifier: DOID:0110458
Synonyms: CMD1BB; familial isolated dilated cardiomyopathy
Parent terms: is a monogenic disease; is a dilated cardiomyopathy
